# substance abuse

Organism: Homo sapiens
Source: Alliance of Genome Resources disease annotations
Further genes annotated only to more specific terms: 357
Evidence codes: IAGP association of genotype and phenotype; IDA direct assay; IEP expression pattern

A substance-related disorder that involves a maladaptive pattern of substance use leading to significant impairment in functioning.

Associated genes (12):
- ADRA2A (adrenoceptor alpha 2A): implicated, IAGP PMID:21140256
- APOL2 (apolipoprotein L2): marker, IEP PMID:17205118
- CALM2 (calmodulin 2): marker, IEP PMID:17205118
- CNR1 (cannabinoid receptor 1): implicated, IAGP PMID:9106242
- CRHBP (corticotropin releasing hormone binding protein): implicated, IAGP PMID:30844877
- DRD4 (dopamine receptor D4): implicated, IAGP PMID:33544778; IAGP PMID:34828440
- HTR1A (5-hydroxytryptamine receptor 1A): implicated, IAGP PMID:26926882
- HTR1B (5-hydroxytryptamine receptor 1B): implicated, IAGP PMID:12496953; IAGP PMID:28923721
- NRG1 (neuregulin 1): implicated, IAGP PMID:27353026
- OXTR (oxytocin receptor): implicated, IDA PMID:30308385
- SEMA3B (semaphorin 3B): marker, IEP PMID:17205118
- SLC6A4 (solute carrier family 6 member 4): implicated, IAGP PMID:21140256

Identifier: DOID:302
Synonyms: substance abuses
Parent terms: is a substance-related disorder
Child terms with annotated genes: opioid abuse (24); alcohol use disorder (339); amphetamine abuse (37); cocaine abuse (34); cannabis abuse (11)
